geranylgeranyl diphosphate biosynthetic process
Rattus norvegicus, Gene Ontology annotations

The chemical reactions and pathways resulting in the formation of geranylgeranyl diphosphate.

Identifier: GO:0033386
Synonyms: geranylgeranyl diphosphate anabolism; geranylgeranyl diphosphate biosynthesis; geranylgeranyl diphosphate formation; geranylgeranyl diphosphate synthesis
Parent terms: is a phospholipid biosynthetic process; is a terpenoid biosynthetic process; is a geranylgeranyl diphosphate metabolic process
Aspect: biological process
Evidence codes: IEA electronic annotation; ISO sequence orthology

Genes annotated directly (2):
- Ggps1 (geranylgeranyl diphosphate synthase 1): involved in, IEA; ISO
- Pmvk (phosphomevalonate kinase): involved in, IEA; ISO

Genes annotated directly: involved in, ISO (7):
Fdps, Hmgcs1, Idi1, Mvd, Hmgcr, Acat2, Mvk
